# interleukin-1, type I, activating receptor activity

Organism: Sus scrofa
Source: Gene Ontology annotations
Aspect: molecular function
Evidence codes: IEA electronic annotation

Combining with interleukin-1 to initiate a change in cell activity via signaling pathways and mediated by adaptor proteins.

Genes annotated directly (2):
- IL1R1 (interleukin 1 receptor type 1): enables, IEA
- IL36R (interleukin 36 receptor): enables, IEA

Identifier: GO:0004909
Synonyms: IL-1 type I, activating binding; IL-1 type I, activating receptor; interleukin-1 activating receptor activity; interleukin-1 type I receptor activity
Parent terms: is a interleukin-1 receptor activity
